Set: TG(16:1(9Z)/20:4(8Z,11Z,14Z,17Z)/20:3n6)
Species: Homo sapiens
Database: Harmonizome dataset HMDB Metabolites of Enzymes
Link: http://www.hmdb.ca/metabolites/HMDB48973
Set type: metabolite
Association: protein-metabolite associations by manual literature curation
Measurement: association by literature curation

Genes (34):
SLC27A1, P4HB, PNLIPRP2, MOGAT3, DGAT1, APOA1, PLB1, CD36, MTTP, DGAT2, PNPLA3, MOGAT2, APOA4, PNLIPRP1, LIPF, MOGAT1, LIPG, APOB, LIPA, LIPE, CES1, MGLL, APOE, CEL, APOA5,
LPL, CETP, PNLIP, CPT1A, APOC3, LIPC, CPT2, PNPLA4, CPT1B
